# ATPase activator activity

Organism: Candida parapsilosis CDC317
Source: Gene Ontology annotations
Aspect: molecular function
Evidence codes: IEA electronic annotation

Binds to and increases the activity of an ATP hydrolysis activity.

Genes annotated directly (1):
- CPAR2_204530 (TFIIH/NER complex subunit): enables, IEA

Identifier: GO:0001671
Synonyms: ATPase stimulator activity
Parent terms: is a molecular function activator activity
